Disease: hypochondrogenesis
Species: Homo sapiens
Database: Alliance of Genome Resources disease annotations
Description: An osteochondrodysplasia that has material basis in a mutation in the COL2A1 gene which affects bone growth and results in a small body, hydrops fetalis, and abnormal ossification located in vertebral column or located in pelvis. The disease has symptom enlarged abdomen.
Identifier: DOID:0080044
Parent terms: is a monogenic disease; is a osteochondrodysplasia
Evidence codes: IEA electronic annotation

Associated genes (1):
- COL2A1 (collagen type II alpha 1 chain): implicated via orthology, IEA based on Col2a1 (Mmu)
